# Granulocyte, Undefined, Melanoma

Organism: Homo sapiens
Source: CellMarker 2.0
Tissue: Undefined
Condition: Melanoma

Marker genes (1):
- FCGR3A (Fc gamma receptor IIIa): reported as CD16; experiment (PMID 2196350)

Cell Ontology: CL:0000094
Papers: Natural killer cells in cutaneous malignant melanoma. The Journal of pathology 1990 (PMID 2196350)
